Regulator: DRAP1 (DR1 associated protein 1)
Species: Homo sapiens
Database: RegNetwork

Targets (14):
NFYB, TBP, TTF2, ZEB1, DR1, CDKN2C, TAF9, POLE3, ARHGEF10L, FEZ1, PIK3R3, FOXH1, TK1, TAF9B
